# MGA (MAX dimerization protein MGA)

Organism: Homo sapiens
Source: ChEA3 tissue library, cervix
Content: genes co-expressed with the factor in samples of this tissue

Co-expressed genes (300):
MDN1, RIF1, TAS2R30, TAS2R19, TNPO1P1, SPICE1, ALMS1, SMG1P3, NF1, CEP192, ATR, POLA1, CPLANE1, TAS2R31, TAS2R18P, MTHFD1P1, PCNX1, AC005042.2, CLASP2, RP11-173G21.1, BIRC6, AHCTF1, GPR135, RP11-75A9.3, POLQ,
SMG1, RBM22P4, SPIN3, USP9X, HERC2P9, NUP98, NAA25, VPS13A, MARCHF6, CCDC14, FANCB, RYKP1, SMG1P4, TAS2R15P, SMG1P5, EIF3FP1, RP11-39E3.5, RANBP17, RP11-508N12.3, TAS2R50, VPS13C, RP11-603K19.1, ANAPC1, RP11-420K10.1, RP11-343C2.10,
RP11-107K17.2, SMG1P2, RP11-56B16.1, SREK1, SPG11, ORC4, MACF1, ANKRD36C, OR13K1P, RP11-1070B7.3, YY1P1, RP11-445J14.1, RP11-241J12.3, ZDBF2, RALGAPA1, SHPRH, HELLS, ANKRD36, DDX18P1, EIF4A2, DCAF13P3, RP11-578F21.1, LARP4P, BTAF1, HERC1,
ZDHHC17, PHF14, ATM, CHD6, UGGT2, TAS2R14, SCAND3P1, TAS2R46, RP11-556O9.4, THADA, GPR22, RP11-1264N5.1, UBR1, SETX, UBR3, PRKDC, TRPM7, RP11-491H9.3, OTULIN, SYNE2, ESYT3, VN2R10P, RP11-680L20.1, LDHAL6CP, HMGB3P14,
GEN1, USP34, GDAP2, RNF138P1, RP11-5N19.3, ICE1, USH2A, UTP20, CEP295, AP004290.1, PLEKHA1, IQGAP1, RP11-39E3.4, MCM8, AL121578.5, HUWE1, ARID2, CLDN20, RP3-363L9.1, EDRF1, GNL3L, SMG1P1, TBC1D31, WDR33, DMTF1,
LRRC37A4P, CENPP, DNAJC10, WEE1, PPM1L, KDM5A, ACACA, ATAD1, TMEM182, MTND1P6, WI2-88277B6.1, FAN1, WDR27, RP11-475E11.2, AC011330.5, MEGF11, HMGB3P21, HERC2P3, SPIN2A, TATDN2P2, CHCHD4P5, RPL7L1P2, BTF3L4P4, ERCC6, EIF5P2,
ASPM, VPS26BP1, KDM6A, POTEI, RP11-22B10.3, SACS, RP3-453I5.2, LDHAL6B, GAPDHP39, REV1, MON2, NDUFB4P2, AC097721.1, RP11-506H20.2, IQCB1, YAF2, AL356585.1, AL356585.2, KNTC1, TAF4B, SNX18P25, UBR4, SNX18P10, TTC19, SCAF11,
EZH1, TMEM45A, SNX18P1Y, GAPVD1, TUBGCP5, POTEC, RP11-177N22.2, DDX18P5, NFX1, TAF1D, AC069063.2, KDM4C, KIAA0753, POLR3A, GS1-165B14.2, MYO19, MLH3, AP004289.1, AC018463.4, ZNF324, B4GALNT2, MORC4, RPSAP13, RP11-289A15.1, ERCC6L2,
ZNF81, TMEM161B, SMCHD1, RP11-123N4.4, RBM22P1, ARHGEF28, SRD5A1, DZIP1L, ZNF195, AP000563.2, DMD, SHTN1, OPHN1, RP11-214J9.1, BRCA1, SDHCP3, INTU, INTS4, SRSF10, RALGAPA1P1, RRAGB, MRE11, AC092881.1, C1GALT1P1, TFRC,
ALG10B, ATP10B, HERC2, RP11-820K3.4, BTF3P12, RP11-365D9.1, SMG1P6, RP11-401G5.1, UBR2, NUDT13, ZBTB37, KMT2C, CTD-2553L13.7, CCDC144BP, MTND2P32, EFCAB13, RPAP2, RP11-956A19.1, SMAD2, BLOC1S6, ZZEF1, HEATR1, TARBP1, NCR3LG1, TRIO,
SMYD4, OR7A19P, VPS13D, SCAI, TCTN1, RP11-176H8.1, PRR14L, PRTG, SARM1, CTC-250P20.1, DUTP2, RBM39, BRCA2, AP000769.1, MPP3, CDC42P1, TUT4, KCTD9P5, CCNB1IP1P1, CNNM1, EIF4A1P8, PHF20L1, TOPBP1, HSPBAP1, MICAL3,
GAPDHP42, RP1-315G1.1, FBXL4, RCC2P4, RP11-113A11.1, RP11-767L7.1, KCTD9P1, PHLDB2, FANCM, RP11-674I16.2, CREBZF, RIMKLB, HPS4, RP4-728D4.3, SRMP2, RPL31P58, RPL12P31, PDCD11, HIF1AN, SLF2, KRT20, CTC-463N11.1, WDR11, KRT12, AP004289.2
